Panel: Paroxysmal Dyskinesia
Organism: Homo sapiens
Source: PanelApp Australia gene panels (green: diagnostic grade; amber: borderline; red: low evidence)
With special thanks to Drs Katherine Howell and Eunice Chan, paediatric neurologists at RCH for compiling this panel. This panel contains genes associated with recurrent sudden attacks of dyskinesia without impairment of consciousness. It also contains genes associated with hyperekplexia and myokymia. Please consider overlap with other paroxysmal CNS disorders covered by the Episodic Ataxia and Alternating Hemiplegia_Hemiplegic Migraine panels. If features of a more complex movement disorder are present, consider the Dystonia_Superpanel and the Ataxia_Superpanel.
Parent terms: is a Neurology and neurodevelopmental disorders

Genes on the panel (54):
- RHOBTB2 (Rho related BTB domain containing 2): green, (monoallelic; Epileptic encephalopathy, early infantile, 64, MIM#	618004; Paroxysmal movement disorder)
- HIBCH (3-hydroxyisobutyryl-CoA hydrolase): green, (biallelic; 3-hydroxyisobutryl-CoA hydrolase deficiency, MIM# 250620; Paroxysmal dyskinesia (exercise induced or without clear trigger)
- SHQ1 (SHQ1, H/ACA ribonucleoprotein assembly factor): amber, (biallelic; Neurodevelopmental disorder with dystonia and seizures, MIM# 619922) PMID:36847845
- SLC6A5 (solute carrier family 6 member 5): green, (both monoallelic and biallelic; Hyperekplexia 3, MIM# 614618) PMID:31604777 PMID:30847549
- TMEM151A (transmembrane protein 151A): green, (monoallelic; Paroxysmal Kinesigenic Dyskinesia; episodic kinesigenic dyskinesia MONDO:0044202) PMID:34820915 PMID:34518509
- MYORG (myogenesis regulating glycosidase): green, (biallelic; Basal ganglia calcification, idiopathic, 7, autosomal recessive, OMIM #618317; paroxysmal dyskinesia) PMID:34346093 PMID:34783389
- NBEA (neurobeachin): amber, (monoallelic; Neurodevelopmental disorder with or without early-onset generalized epilepsy, MIM# 619157; Paroxysmal Kinesigenic Dyskinesia) PMID:33692494
- KCNQ3 (potassium voltage-gated channel subfamily Q member 3): green, (monoallelic; Seizures, benign neonatal, 2, MIM# 121201) PMID:33337327 PMID:25524373
- ECHS1 (enoyl-CoA hydratase, short chain 1): green, (biallelic; Mitochondrial short-chain enoyl-CoA hydratase 1 deficiency, MIM# 616277; paroxysmal dyskinesia (isolated or with other features of a mitochondrial disease)) PMID:27090768 PMID:28039521
- ATP7B (ATPase copper transporting beta): amber, (biallelic; Wilson disease, MIM# 277900) PMID:32662046
- ATAD1 (ATPase family AAA domain containing 1): green, (biallelic; Hyperekplexia 4, MIM#618011) PMID:28180185 PMID:29390050
- DLAT (dihydrolipoamide S-acetyltransferase): green, (biallelic; Pyruvate dehydrogenase E2 deficiency, MIM# 245348; Episodic dystonia (Exercise induced or without clear trigger)) PMID:20022530 PMID:29093066
- PRRT2 (proline rich transmembrane protein 2): green, (both monoallelic and biallelic; PRRT2-associated paroxysmal movement disorder MONDO:0100556) PMID:33126500
- SCN2A (sodium voltage-gated channel alpha subunit 2): green, (unknown)
- KCNA1 (potassium voltage-gated channel subfamily A member 1): green, (unknown)
- SCN4A (sodium voltage-gated channel alpha subunit 4): green, (unknown)
- ABAT (4-aminobutyrate aminotransferase): amber, (biallelic; GABA-transaminase deficiency, MIM# 613163; intellectual disability) PMID:30617166
- PNKD (PNKD metallo-beta-lactamase domain containing): green, (monoallelic; Paroxysmal nonkinesigenic dyskinesia 1, MIM# 118800)
- KCNJ2 (potassium inwardly rectifying channel subfamily J member 2): green, (unknown)
- CACNA1S (calcium voltage-gated channel subunit alpha1 S): green, (monoallelic; Hypokalemic periodic paralysis, type 1, MIM# 170400) PMID:11591859
- ADCY5 (adenylate cyclase 5): green, (both monoallelic and biallelic; Dyskinesia, familial, with facial myokymia, MIM# 606703; MONDO:0011707) PMID:22782511 PMID:24700542
- PDGFB (platelet derived growth factor subunit B): green, (monoallelic; Basal ganglia calcification, idiopathic, 5, MIM# 615483; Paroxysmal nonkinesigenic dyskinesia) PMID:28556368 PMID:32443735
- SLC16A2 (solute carrier family 16 member 2): green, (x-linked; Allan-Herndon-Dudley syndrome, MIM# 300523; paroxysmal dyskinesia (passive movement trigger)) PMID:15980113 PMID:31410843
- PDHX (pyruvate dehydrogenase complex component X): green, (biallelic; Lactic acidemia due to PDX1 deficiency, MIM# 245349; episodic dystonia) PMID:16566017 PMID:20002125
- SLC1A3 (solute carrier family 1 member 3): green, (monoallelic; Episodic ataxia, type 6, MIM# 612656) PMID:19139306 PMID:16116111
- PDHA1 (pyruvate dehydrogenase E1 subunit alpha 1): green, (x-linked; Pyruvate dehydrogenase E1-alpha deficiency, MIM# 312170; Paroxysmal dyskinesia (exercise induced or without clear trigger) PMID:20002125 PMID:22079328
- KCNMA1 (potassium calcium-activated channel subfamily M alpha 1): green, (monoallelic; Paroxysmal nonkinesigenic dyskinesia, 3, with or without generalized epilepsy, MIM# 609446) PMID:15937479 PMID:26195193
- XPR1 (xenotropic and polytropic retrovirus receptor 1): amber, (biallelic; Basal ganglia calcification, idiopathic, 6, MIM# 616413; brain calcification) PMID:33433330
- GABRB3 (gamma-aminobutyric acid type A receptor subunit beta3): green, (monoallelic; Developmental and epileptic encephalopathy 43 MIM#617113) PMID:37647766
- SPR (sepiapterin reductase): amber, (biallelic; Dopa-responsive dystonia due to sepiapterin reductase deficiency MONDO:0012994) PMID:32591469
- KCNA2 (potassium voltage-gated channel subfamily A member 2): green, (monoallelic; Episodic ataxia; Epileptic encephalopathy, early infantile, 32, MIM# 616366) PMID:27733563 PMID:27543892
- GLRA1 (glycine receptor alpha 1): green, (both monoallelic and biallelic; Hyperekplexia 1, MIM# 149400) PMID:8298642 PMID:16832093
- ATP1A3 (ATPase Na+/K+ transporting subunit alpha 3): green, (monoallelic; ATP1A3-associated neurological disorder, MONDO:0700002)
- GLRB (glycine receptor beta): green, (biallelic; Hyperekplexia 2, MIM# 614619) PMID:21391991 PMID:11929858
- CLCN1 (chloride voltage-gated channel 1): green, (both monoallelic and biallelic; Myotonia congenita, dominant, MIM#	160800; Myotonia congenita, recessive, MIM#	255700)
- CACNA1A (calcium voltage-gated channel subunit alpha1 A): green, (unknown)
- PDE2A (phosphodiesterase 2A): green, (biallelic; Paroxysmal dyskinesia; Intellectual developmental disorder with paroxysmal dyskinesia or seizures, MIM# 619150) PMID:32467598 PMID:32196122
- SCN8A (sodium voltage-gated channel alpha subunit 8): green, (monoallelic; Complex neurodevelopmental disorder MONDO:0100038) PMID:26677014 PMID:29356177
- JPH3 (junctophilin 3): amber, (both monoallelic and biallelic; paroxysmal dystonia, intellectual disability)
- SLC2A1 (solute carrier family 2 member 1): green, (monoallelic; GLUT1 deficiency syndrome MONDO:0000188) PMID:18451999 PMID:34279792
- ATP1A2 (ATPase Na+/K+ transporting subunit alpha 2): green, (unknown)
- SLC20A2 (solute carrier family 20 member 2): red, (monoallelic; Basal ganglia calcification, idiopathic, 1, MIM# 213600; Paroxysmal kinesigenic dyskinesia) PMID:22327515 PMID:23334463
- KCNQ2 (potassium voltage-gated channel subfamily Q member 2): green, (unknown)
- SCN1A (sodium voltage-gated channel alpha subunit 1): green, (unknown)
- UBR4 (ubiquitin protein ligase E3 component n-recognin 4): red, (monoallelic; early onset episodic ataxia; nystagmus) PMID:23982692 PMID:29062094
- TBC1D24 (TBC1 domain family member 24): green, (biallelic; Epilepsy, rolandic, with proxysmal exercise-induce dystonia and writer's cramp, MIM# 608105; Episodic dystonia (Exercise induced or without clear trigger))
- ALDH5A1 (aldehyde dehydrogenase 5 family member A1): green, (biallelic; Succinic semialdehyde dehydrogenase deficiency, MIM# 271980) PMID:17438226 PMID:38499966
- CLDN5 (claudin 5): green, (monoallelic; Syndromic disorder, MONDO:0002254, CLDN5-related; familial migraine) PMID:35714222 PMID:36825455
- CASR (calcium sensing receptor): green, (both monoallelic and biallelic; Hypocalciuric hypercalcemia, type I, MIM#	145980; Hypocalciuric Hypercalcemic) PMID:34913197
- CACNB4 (calcium voltage-gated channel auxiliary subunit beta 4): amber, (monoallelic; Episodic ataxia, type 5, MIM#613855) PMID:10762541 PMID:9628818
- GNAO1 (G protein subunit alpha o1): green, (monoallelic; Epileptic encephalopathy, early infantile, 17; Neurodevelopmental disorder with involuntary movements) PMID:28747448 PMID:30682224
- KCNJ10 (potassium inwardly rectifying channel subfamily J member 10): green, (both monoallelic and biallelic; Paroxysmal dyskinesia, MONDO:0015427, KCNJ10-related) PMID:38979912 PMID:38436103
- GCH1 (GTP cyclohydrolase 1): green, (both monoallelic and biallelic (but biallelic mutations cause a more severe disease form); Dopa-responsive dystonia; exercise-induced dystonia)
- PRKN (parkin RBR E3 ubiquitin protein ligase): amber, (biallelic; Parkinson disease, juvenile, type 2 MIM#600116; paroxysmal exercise induced dyskinesia) PMID:37205242
